Gene set: HP_ATYPICAL_BEHAVIOR
Species: Homo sapiens
Database: MSigDB 2026.2.Hs, Human Phenotype Ontology
Description: Atypical behavior. Atypical behavior is an abnormality in a person's actions that can be controlled or modulated by the will of the individual. While abnormal behaviors can be difficult to control, they are distinct from other abnormal actions that cannot be affected by the individual's will. []
Exact source: HP:0000708

Members (1673):
AARS1, AASS, ABCA12, ABCA2, ABCA4, ABCA7, ABCB7, ABCC8, ABCD1, ACADS, ACADSB, ACAT1, ACBD6, ACOX1, ACSF3, ACSL4, ACTL6B, ACY1, ADA2, ADAM9, ADAT3, ADCY3, ADCY5, ADGRL1, ADGRV1,
ADH1B, ADH1C, ADH5, ADNP, ADSL, AFF2, AFF3, AFG2A, AFG3L2, AGA, AGBL5, AGO1, AGO2, AGPAT2, AHCY, AHDC1, AHI1, AHR, AHSG, AIP, AIPL1, AIRE, AKT1, ALAD, ALDH18A1,
ALDH3A2, ALDH4A1, ALDH5A1, ALG11, ALG13, ALG14, ALG9, ALK, ALKBH8, ALMS1, ALS2, AMACR, AMOTL1, AMPD2, ANAPC1, ANG, ANK3, ANKRD11, ANKRD17, ANTXR1, ANXA11, AP1B1, AP1G1, AP1S2, AP2M1,
AP3B1, AP3B2, AP3D1, AP4B1, AP4E1, AP4M1, AP4S1, APC2, APOE, APOL2, APP, APTX, AQP2, AQP4, ARCN1, ARG1, ARHGEF18, ARID1A, ARID1B, ARID2, ARL2BP, ARL3, ARL6, ARMC5, ARNT2,
ARPC4, ARSA, ARVCF, ARX, ASAH1, ASCC3, ASH1L, ASL, ASPM, ASPNAT, ASXL1, ASXL3, ATF6, ATG7, ATM, ATP10A, ATP13A2, ATP1A1, ATP1A2, ATP1A3, ATP2A2, ATP2B1, ATP5F1B, ATP6V0A1, ATP6V1A,
ATP6V1B2, ATP7A, ATP7B, ATP9A, ATR, ATRX, ATXN10, ATXN2, ATXN3, ATXN7, ATXN7L3, ATXN8OS, AUH, AUTS2, AVP, AVPR2, B4GALNT1, BAIAP2, BAP1, BAZ1B, BBIP1, BBS1, BBS10, BBS12, BBS2,
BBS4, BBS5, BBS7, BBS9, BCAP31, BCKDK, BCL11A, BCL11B, BCOR, BCORL1, BCR, BCS1L, BEST1, BICRA, BLOC1S5, BLTP1, BMP6, BMPR1A, BMS1, BPTF, BRAF, BRCA2, BRD4, BRF1, BSCL2,
BSND, BUD23, C12orf57, C19orf12, C1QTNF5, C4A, CA4, CABP4, CACHD1, CACNA1A, CACNA1B, CACNA1C, CACNA1D, CACNA1E, CACNA1F, CACNA1G, CACNA1H, CACNA2D1, CACNA2D4, CACNB4, CAMK2B, CAMK2G, CAMTA1, CAPN15, CAPRIN1,
CARS1, CARS2, CASK, CASP2, CASR, CASZ1, CAT, CBS, CC2D1A, CC2D2A, CCBE1, CCNF, CCNK, CCR1, CCT3, CD4, CDC40, CDC42, CDC42BPB, CDC73, CDH11, CDH15, CDH2, CDH23, CDHR1,
CDK10, CDK13, CDK19, CDK8, CDKL5, CDKN1B, CDKN1C, CDKN2B, CDON, CELF2, CEP104, CEP152, CEP19, CEP250, CEP290, CEP78, CEP85L, CERKL, CERT1, CFAP20, CFAP410, CFAP418, CFH, CFI, CHAMP1,
CHCHD10, CHD1, CHD2, CHD3, CHD5, CHD7, CHD8, CHEK2, CHI3L1, CHKA, CHMP1A, CHMP2B, CHRNA2, CHRNA4, CHRNA7, CHRNB2, CHST6, CIC, CILK1, CISD2, CIT, CLCC1, CLCN2, CLCN3, CLCN4,
CLCNKA, CLCNKB, CLDN10, CLDN16, CLIP2, CLN3, CLN8, CLRN1, CLTC, CLTCL1, CLTRN, CMPK2, CNGA1, CNGA3, CNGB1, CNGB3, CNKSR2, CNNM4, CNOT3, CNTNAP2, COASY, COG3, COG5, COG6, COL17A1,
COL1A1, COL4A1, COL8A2, COMT, COPZ1, COQ5, COQ8B, CORO1A, CPA6, CPLX1, CPT1A, CRB1, CRBN, CREBBP, CRELD1, CRH, CRIPTO, CRKL, CRLS1, CRX, CRYGC, CSF1R, CSGALNACT1, CSNK2A1, CST3,
CST6, CTBP1, CTCF, CTNNA2, CTNNB1, CTNS, CTSA, CTSF, CTSH, CUL3, CUL4B, CUX2, CYFIP2, CYLD, CYP11B1, CYP11B2, CYP1B1, CYP27A1, DALRD3, DAO, DAOA, DBR1, DCDC2, DCHS1, DCN,
DCT, DCTN1, DCX, DDB1, DDB2, DDC, DDX3X, DDX59, DDX6, DEAF1, DENND5A, DEPDC5, DGCR2, DGCR6, DGCR8, DHCR7, DHDDS, DHPS, DHTKD1, DHX30, DHX38, DICER1, DIP2B, DISP1, DKK1,
DLAT, DLD, DLG3, DLG4, DLK1, DLL1, DLL4, DMPK, DMXL2, DNAJC12, DNAJC13, DNAJC19, DNAJC21, DNAJC30, DNAJC6, DNM1, DNM1L, DNMT1, DNMT3A, DOCK7, DOLK, DOT1L, DPAGT1, DPF2, DPH1,
DPH2, DPP6, DPP9, DPYD, DPYS, DPYSL5, DRAM2, DRD2, DRD3, DRD4, DRD5, DSG4, DST, DTNA, DUSP6, DYM, DYNC1I2, DYRK1A, DZIP1L, EBF3, EBP, ECM1, EDNRA, EEF1A2, EFEMP1,
EFHC1, EFL1, EHMT1, EIF2AK1, EIF2B1, EIF2S3, EIF4A2, EIF4G1, EIF4H, EIF5A, ELFN1, ELN, ELOVL1, ELOVL4, ELOVL5, ELP1, ELP2, EMC10, EML1, EMX2, ENTPD1, EP300, EPB41L1, EPCAM, EPM2A,
ERAP1, ERBB4, ERCC1, ERCC2, ERCC3, ERCC4, ERCC5, ERCC6, ERCC8, ERI1, ERLIN1, ERLIN2, ESR1, ESS2, EXT2, EXTL3, EYS, EZH2, FA2H, FAM161A, FAM177A1, FANCD2, FANCL, FAR1, FAS,
FASTKD5, FAT4, FBLN5, FBXL3, FBXO11, FBXO28, FBXW11, FDXR, FEM1B, FERRY3, FGD1, FGF12, FGF13, FGF14, FGF17, FGF8, FGFR1, FGFR3, FGFRL1, FIG4, FIP1L1, FKBP6, FLCN, FLG, FLI1,
FLT4, FLVCR1, FMO3, FMR1, FOCAD, FOSL2, FOXC1, FOXC2, FOXG1, FOXH1, FOXP1, FOXP2, FRA10AC1, FRMPD4, FRYL, FSCN2, FSD1L, FSHB, FTCD, FTL, FTSJ1, FUS, FUZ, FZD5, FZR1,
GABBR1, GABBR2, GABRA1, GABRA2, GABRA5, GABRB2, GABRB3, GABRD, GABRG2, GALC, GALNT2, GALT, GAMT, GAN, GAS1, GATA4, GATAD2B, GATM, GBA1, GBE1, GCH1, GCSH, GDAP2, GDF6, GFM2,
GIGYF2, GJA1, GJA5, GJA8, GJB2, GJB6, GLA, GLDC, GLE1, GLI2, GLI3, GLRA2, GLS, GLT8D1, GLUD1, GLYCTK, GM2A, GNA11, GNAI1, GNAO1, GNAQ, GNAS, GNAT2, GNB1, GNB2,
GNB3, GNB5, GNE, GNRH1, GNRHR, GNS, GON4L, GP1BB, GPC4, GPR101, GPR143, GPRC5B, GRB10, GRHL2, GRIA1, GRIA2, GRIA3, GRIK2, GRIN1, GRIN2A, GRIN2B, GRIN2D, GRM7, GRN, GTF2E2,
GTF2H4, GTF2H5, GTF2I, GTF2IRD1, GTF2IRD2, GTF3C3, GTPBP1, GTPBP2, GUCA1A, GUCA1B, GUCY2D, GUK1, GUSB, H3-3A, H4C11, H4C5, HADHA, HAL, HARS1, HCN1, HCRT, HDAC4, HDAC8, HDC, HECTD4,
HECW2, HEPACAM, HEPHL1, HERC1, HERC2, HESX1, HEXB, HFE, HGSNAT, HIRA, HIVEP2, HK1, HKDC1, HLA-A, HLA-B, HLA-DQB1, HLA-DRB1, HMGA2, HNF1A, HNF1B, HNRNPA1, HNRNPA2B1, HNRNPC, HNRNPH2, HNRNPK,
HNRNPR, HOXA2, HPD, HPRT1, HPS1, HPS6, HPSE2, HS6ST1, HSD11B2, HSD17B10, HSPG2, HTR2A, HTRA1, HTRA2, HTT, HUWE1, IARS1, IDH3A, IDH3B, IFNG, IFNGR1, IFT140, IFT172, IFT27, IFT43,
IFT74, IFT88, IGF1, IGF2, IKZF1, IKZF2, IL10, IL12A, IL12A-AS1, IL1RAPL1, IL23R, IL6, IMPA1, IMPDH1, IMPDH2, IMPG1, IMPG2, INPP4A, INPP5E, INSR, INTS1, IQCB1, IQSEC1, IQSEC2, IRF2BP2,
IRF4, IRF6, ISCA1, ITGB4, ITGB6, ITM2B, ITPR1, ITPR3, IVD, JAG2, JAM2, JARID2, JKAMP, JMJD1C, JPH3, JRK, KANSL1, KARS1, KAT5, KAT6A, KAT8, KCNA1, KCNA2, KCNA4, KCNAB2,
KCNB1, KCNC2, KCNH5, KCNJ1, KCNJ10, KCNJ11, KCNJ13, KCNJ5, KCNK3, KCNK9, KCNN2, KCNQ3, KCNT1, KCNV2, KCTD17, KDM1A, KDM2B, KDM3B, KDM4B, KDM5A, KDM5B, KDM5C, KDM6A, KDM6B, KIAA1549,
KICS2, KIF11, KIF14, KIF15, KIF5C, KISS1, KISS1R, KIZ, KL, KLF13, KLHL20, KLHL7, KLRC4, KMT2A, KMT2B, KMT2C, KMT2D, KMT2E, KMT5B, KNL1, KPNA3, KPTN, KRAS, KRT12, KRT14,
KRT3, KRT5, KRT81, KRT83, KRT86, KY, KYNU, L2HGDH, LAMB1, LAMP2, LARP7, LAS1L, LCA5, LEMD3, LEP, LEPR, LETM1, LGI1, LGI3, LHCGR, LHX1, LIMK1, LINGO1, LINS1, LMAN2L,
LMNB1, LMX1B, LNPK, LRAT, LRIG2, LRMDA, LRP1, LRP12, LRRC7, LRRK2, LSM7, LSS, LTBP2, LUZP1, LYST, LZTFL1, MAB21L1, MACF1, MADD, MAGEL2, MAK, MAN1B1, MAN2B1, MAN2B2, MAN2C1,
MANBA, MAOA, MAP1B, MAP2K1, MAP2K2, MAPK1, MAPK10, MAPT, MARK2, MATR3, MAU2, MAX, MBD5, MBOAT7, MBTPS1, MBTPS2, MC1R, MC4R, MCAT, MCOLN1, MCTP2, MDGA2, MECP2, MED12, MED12L,
MED13, MED13L, MED16, MED25, MEF2C, MEFV, MEG3, MEIS2, MEN1, MERTK, METTL27, MFF, MFRP, MFSD2A, MFSD8, MGAT2, MICAL1, MICU1, MID1, MID2, MIR17HG, MKKS, MKRN3, MKS1, MLC1,
MLH1, MLXIPL, MMACHC, MMADHC, MMP23B, MN1, MOCS3, MOG, MPLKIP, MPV17, MRPL39, MSH2, MSH6, MSL2, MSL3, MSTO1, MSX1, MT-CO1, MT-CO2, MT-CO3, MT-ND1, MT-ND4, MT-ND5, MT-ND6, MT-TE,
MT-TF, MT-TH, MT-TL1, MT-TL2, MT-TQ, MT-TS1, MT-TS2, MT-TT, MT-TW, MTHFR, MTOR, MTPAP, MTRR, MTSS2, MUTYH, MYOC, MYORG, MYT1L, NAA10, NAA15, NAA20, NAA60, NAA80, NABP1, NACC1,
NAGA, NAGLU, NAGS, NAPB, NARS1, NAV3, NAXD, NAXE, NBEA, NBN, NCAPD2, NCF1, NDC1, NDE1, NDN, NDP, NDST1, NECAP1, NECTIN1, NEFH, NEK1, NEK2, NEK8, NEUROD2, NEUROG1,
NEXMIF, NF1, NF2, NFASC, NFIA, NFIB, NFIX, NHLH2, NHLRC1, NHS, NIPA1, NIPA2, NIPBL, NIT1, NKAP, NKX2-1, NLGN1, NLGN3, NLGN4X, NLRP1, NLRP3, NMNAT1, NOD2, NODAL, NONO,
NOP56, NOTCH2NLC, NOTCH3, NOVA2, NPAP1, NPAT, NPC2, NPHP1, NPHP3, NPHP4, NPM1, NPRL2, NPRL3, NPTX1, NR0B1, NR2E3, NR2F1, NR3C1, NR4A2, NRAS, NRCAM, NRL, NRXN1, NSD1, NSD2,
NSDHL, NSMF, NSUN2, NSUN6, NTNG1, NTNG2, NTRK1, NTRK2, NUMA1, NUS1, OCA2, OCRL, ODC1, OFD1, OPHN1, OPN1LW, OPN1MW, OPN1SW, OPTN, OTC, OTUD5, OTUD6B, OTX2, OVOL2, P2RY11,
PACS1, PACS2, PAH, PAK2, PAK3, PAN2, PANK2, PARK7, PARS2, PAX4, PAX6, PCARE, PCDH19, PCGF2, PCNA, PCNT, PCSK1, PCYT1A, PDCD6IP, PDE11A, PDE2A, PDE4D, PDE6A, PDE6B, PDE6C,
PDE6G, PDE6H, PDGFB, PDGFRB, PDPN, PDSS1, PDZD8, PEX1, PEX10, PEX11B, PEX12, PEX13, PEX14, PEX16, PEX19, PEX2, PEX26, PEX3, PEX5, PEX6, PFN1, PGAP1, PGAP2, PGAP3, PGBD5,
PGK1, PGM2L1, PHACTR1, PHF21A, PHGDH, PHIP, PIDD1, PIEZO2, PIGA, PIGF, PIGG, PIGH, PIGL, PIGO, PIGP, PIGQ, PIGS, PIGV, PIGW, PIGY, PIK3CA, PIKFYVE, PINK1, PITPNM3, PITRM1,
PKHD1, PLA2G6, PLAG1, PLCB4, PLCD1, PLCH1, PLEC, PLXNA1, PLXND1, PML, PMS1, PMS2, PNKP, PNP, PNPLA6, POC1B, PODXL, POGZ, POLA1, POLD1, POLE, POLG, POLG2, POLH, POLR2A,
POMC, POMGNT1, POMT1, POU3F3, POU4F1, PPFIA3, PPIL1, PPM1D, PPOX, PPP1R12A, PPP1R21, PPP2CA, PPP2R1A, PPP2R2B, PPP2R5C, PPP2R5D, PPP3CA, PRCD, PRDM16, PRDM8, PREPL, PRKACA, PRKAR1A, PRKAR1B, PRKCG,
PRKCZ, PRKD1, PRKN, PRNP, PRODH, PROK2, PROKR2, PROM1, PRORP, PRPF3, PRPF31, PRPF4, PRPF6, PRPF8, PRPH, PRPH2, PRR12, PRRT2, PSAP, PSAT1, PSEN1, PSEN2, PSMB1, PSMC3, PSMD12,
PTBP1, PTCH1, PTCHD1, PTCRA, PTEN, PTPA, PTPN22, PTRHD1, PUF60, PUM1, PUS3, PUS7, PWAR1, PWRN1, PYCR2, QRICH1, RAB11B, RAB28, RAB32, RAB39B, RAB3A, RAC1, RAD21, RAF1, RAI1,
RALA, RAP1GDS1, RARA, RAX2, RBBP8, RBL2, RBM12, RBP3, RD3, RDH12, RDH5, REEP6, REL, RELN, RERE, REV3L, RFC2, RFX7, RGR, RGS9, RGS9BP, RHO, RHOBTB2, RIC1, RIMS1,
RIMS2, RLBP1, RLIM, RNF113A, RNF125, RNF135, RNF168, RNF216, RNU2-2, RNU4-2, RNU5B-1, RNU6-1, RNU6-2, RNU6-8, RNU6-9, RNU6ATAC, RNU7-1, ROM1, RORA, RORB, RP1, RP1L1, RP2, RP9, RPE65,
RPGR, RPGRIP1, RPGRIP1L, RPL10, RPL17, RPS20, RPS23, RPS6KA3, RPS6KC1, RREB1, RRM2B, RRP12, RSPRY1, RSRC1, RTL1, RTN4IP1, RTN4R, RTTN, RUSC2, SACS, SAG, SARDH, SARS1, SASS6, SAT1,
SATB1, SATB2, SAXO6, SBDS, SBF2, SCAF4, SCAPER, SCLT1, SCN1A, SCN1B, SCN2A, SCN3A, SCN4A, SCN8A, SCN9A, SDCCAG8, SEC24C, SEMA3E, SEMA4A, SETBP1, SETD1A, SETD1B, SETD2, SETD5, SGCE,
SGSH, SGSM3, SH2B1, SH3KBP1, SHANK3, SHH, SHMT2, SHOC2, SHQ1, SHROOM4, SIGMAR1, SIK1, SIM1, SIN3A, SIN3B, SIX3, SKI, SLC12A2, SLC12A3, SLC13A1, SLC13A5, SLC18A2, SLC19A3, SLC1A1, SLC1A2,
SLC1A3, SLC1A4, SLC20A2, SLC24A5, SLC25A13, SLC25A22, SLC25A36, SLC25A4, SLC2A1, SLC2A3, SLC32A1, SLC35A3, SLC35C1, SLC38A3, SLC39A4, SLC3A1, SLC41A1, SLC45A1, SLC45A2, SLC46A1, SLC4A10, SLC52A2, SLC5A2, SLC6A1, SLC6A11,
SLC6A17, SLC6A19, SLC6A4, SLC6A8, SLC7A14, SLC7A6OS, SLC7A7, SLC9A6, SLC9A7, SLF2, SLITRK1, SLITRK2, SMAD4, SMARCA2, SMARCA4, SMARCB1, SMARCC2, SMARCD1, SMARCE1, SMC1A, SMC3, SMC5, SMG8, SMO, SMPD1,
SNCA, SNCAIP, SNORD115-1, SNORD116-1, SNORD118, SNRNP200, SNRPN, SNX14, SOD1, SON, SORD, SORL1, SOX11, SOX17, SOX2, SOX3, SOX4, SOX5, SOX6, SPART, SPAST, SPATA7, SPECC1L, SPEN, SPG11,
SPG21, SPG7, SPOP, SPOUT1, SPR, SPRED1, SPRY4, SPTAN1, SPTBN1, SPTLC1, SPTLC2, SQSTM1, SRCAP, SREBF1, SRP54, SRPK3, SRPX2, SRRM2, SRY, ST14, STAG1, STAG2, STAT3, STAT4, STAT5B,
STEEP1, STIL, STS, STT3A, STX1A, STX1B, STXBP1, SUCLA2, SUCLG1, SUFU, SUGCT, SUPT16H, SVBP, SYN1, SYN2, SYNE1, SYNGAP1, SYNJ1, SYT1, SZT2, TAC3, TACO1, TACR3, TACSTD2, TAF1,
TAF11, TAF15, TAF4, TAF6, TANC2, TAOK1, TARDBP, TARS1, TAS2R16, TASP1, TAT, TBC1D23, TBC1D24, TBC1D2B, TBCB, TBCD, TBCK, TBK1, TBL1X, TBL1XR1, TBL2, TBP, TBR1, TBX1, TBX2,
TBX4, TCEAL1, TCF12, TCF20, TCF4, TDO2, TEK, TELO2, TERT, TET3, TFE3, TGFBI, TGFBR2, TGIF1, THOC2, THRB, TIA1, TIAM1, TICAM1, TIMM50, TIMM8A, TKT, TLCD3B, TLK2, TLR3,
TLR4, TM2D3, TM4SF20, TMCO1, TMEM106B, TMEM138, TMEM147, TMEM216, TMEM222, TMEM231, TMEM237, TMEM240, TMEM270, TMEM63B, TMEM67, TMLHE, TMTC3, TNF, TNFRSF1A, TNFSF4, TNIK, TNPO2, TNRC6B, TOE1, TOGARAM1,
TOMM40, TOPORS, TOR1A, TP53, TP63, TPH2, TPM2, TPR, TRA2B, TRAF3, TRAF7, TRAK1, TRANK1, TRAPPC10, TRAPPC14, TRAPPC6B, TRAPPC9, TREM2, TREX1, TRIM32, TRIM44, TRIM8, TRIO, TRIP12, TRMT2B,
TRPM3, TRRAP, TSC1, TSC2, TSHB, TSHR, TTC19, TTC5, TTC8, TTI1, TTI2, TTLL5, TUB, TUBA1A, TUBA4A, TUBB2B, TUBB3, TUBB4B, TUBG1, TULP1, TWNK, TYR, TYROBP, UBA2, UBA5,
UBAC2, UBAP1L, UBAP2L, UBE2A, UBE3A, UBE3C, UBE4A, UBE4B, UBQLN2, UBR5, UBTF, UCHL1, UCP2, UFD1, UFSP2, UGGT1, UNC119, UNC13A, UNC93B1, UPB1, UPF3B, UQCC2, UROC1, USH2A, USP27X,
USP45, USP48, USP7, USP8, USP9X, VAMP2, VANGL1, VAPB, VARS1, VCP, VPS13A, VPS13B, VPS13C, VPS13D, VPS16, VPS35, VPS37D, VSX1, WAC, WARS1, WARS2, WASF1, WASHC4, WBP11, WBP4,
WDPCP, WDR11, WDR26, WDR4, WDR45, WDR62, WDR83OS, WFS1, WLS, WNT10A, WSB2, XK, XPA, XPC, XPO1, XPR1, YME1L1, YWHAG, YWHAZ, YY1, ZBTB16, ZBTB18, ZBTB20, ZBTB7A, ZDHHC9,
ZEB1, ZEB2, ZFPM2, ZFX, ZFYVE26, ZIC1, ZIC2, ZMIZ1, ZMYM2, ZMYM3, ZMYND11, ZNF292, ZNF365, ZNF408, ZNF423, ZNF462, ZNF513, ZNF526, ZNF699, ZNF711, ZNFX1, ZSCAN10, ZSWIM6
